# Gsk3b

Organism: Mus musculus
Source: miEAA, TransmiR Transcription factors precursor

microRNAs (1):
- mmu-mir-6236
